Organism: Bos taurus
Source: Gene Ontology annotations
Aspect: biological process
Evidence codes: IEA electronic annotation; ISS sequence or structural similarity

Genes annotated directly (4):
- SLC17A6 (solute carrier family 17 member 6): involved in, ISS; IEA
- SLC1A1 (solute carrier family 1 member 1): involved in, IEA
- SLC1A3 (solute carrier family 1 member 3): involved in, IEA
- VPS54 (VPS54 subunit of GARP complex): involved in, IEA

Further genes annotated to more specific terms (15):
SLC1A5, TTYH1, SLC25A22, SLC25A12, SLC7A11, SLC1A6, SLC38A6, SLC1A4, SLC1A7, SLC3A1, SLC25A13, SLC17A7, SLC1A2, ARL6IP5, TTYH3

GO term: L-glutamate import
The directed movement of L-glutamate, the L-enantiomer of the anion of 2-aminopentanedioic acid, into a cell or organelle.
Identifier: GO:0051938
Synonyms: L-glutamate uptake
Parent terms: is a dicarboxylic acid transport; is a acidic amino acid transport; is a L-amino acid transport
Child terms with annotated genes: L-glutamate transmembrane transport (18)
